Gene set: WP_INTEGRATIVE_ANALYSIS_OF_TREG_GLIAL_INTERACTIONS
Species: Homo sapiens
Database: MSigDB 2026.2.Hs, WikiPathways
Description: Integrative Analysis of Treg Glial Interactions
Exact source: WP5561

Members (112):
AIF1 APOD AREG CASP1 CCL1 CCL20 CCN3 CCR6 CCR8 CD274 CD28 CD4 CD44 CD47 CD68 CD80 CD86 CDC42 CNP CSPG4 CTLA4 CX3CR1 CXCL1 CXCL12 EBI3
EGFR FAM20C FOXO1 FOXO3 FOXO4 FOXP3 GALC GSDMD HEXB HTR7 IFNG IGF1 IGF1R IKZF2 IL10 IL10RA IL10RB IL12A IL12RB1 IL12RB2 IL18 IL1B IL1RAP IL2 IL2RA
IL2RB IL2RG IL33 IL4 IL6 ITGA2 ITGAV ITGB3 JAK1 JAK3 KLRG1 LGALS1 LGALS3 MAPK14 MBP MCAM MMP9 MOG MYD88 NFKB1 NFKB2 NKX2-2 NKX6-1 NKX6-2 NLRP3
NOS2 OLIG1 OLIG2 OSM P2RY12 PDCD1 PDGFA PDGFRA PLP1 PTK2 RAC1 ROS1 SEMA3F SIRPA SMAD2 SMAD3 SOCS3 SOX9 SPP1 SSTR2 STAT1 STAT3 STAT4 STAT5A STAT5B
TGFB1 TGFB2 TGFBR1 TGFBR2 TGFBR3 TGM2 TLR4 TMEM119 TNF TNFRSF1B TYK2 VEGFA
